microRNA set: PPT1
Species: Homo sapiens
Database: miEAA, miRTarBase mature

microRNAs (11):
hsa-miR-8055, hsa-miR-501-5p, hsa-miR-26b-5p, hsa-miR-208a-5p, hsa-miR-29c-3p, hsa-miR-16-5p, hsa-miR-208b-5p, hsa-miR-29a-3p, hsa-miR-15b-5p, hsa-miR-320a-3p, hsa-miR-339-5p
